Organism: Escherichia coli K-12
Source: Gene Ontology annotations
Aspect: biological process
Evidence codes: IBA biological aspect of ancestor; IDA direct assay; IEA electronic annotation; IMP mutant phenotype

Genes annotated directly (3):
- proP (osmolyte:H(+) symporter ProP): acts upstream of or within, IDA PMID:10026245
- sstT (serine/threonine:Na(+) symporter): acts upstream of or within, IDA PMID:12097162 | involved in, IEA
- tdcC (threonine/serine:H(+) symporter TdcC): acts upstream of or within, IMP PMID:2115866 | involved in, IEA; IBA

Genes annotated directly: involved in, IEA (19):
eamB, cycA, livJ, gabP, livK, leuE, lysP, ansP, cadB, rhtB, aroP, pheP, thrP, mmuP, potE, yaaJ, gadC, ydgI, proY

Genes annotated directly: involved in, IBA (9):
artM cyuP gltI hisM yhdX yhdY yhjV yjeM yqeG

Genes annotated directly: involved in, IEA; IBA (4):
- yahN
- sdaC (L-serine:H(+) symporter)
- rhtC (L-threonine exporter)
- argO (L-arginine exporter)

Further genes annotated to more specific terms (54):
dctA, brnQ, metQ, tnaB, proW, gltP, livH, tyrP, yhdZ, yjeH, cydC, tcyN, dauA, gltS, tcyL, livM, artQ, gltL, cydD, eamA, yddG, glnH, ygaZ, gltJ, proX,
hisP, mtr, livF, nlpA, tcyP, lysO, glnP, dsdX, metI, proV, gltK, artJ, tcyJ, hisQ, glnQ, dcuA, bcr, putP, alaE, ygaH, artP, rhtA, adiC, hisJ, metN,
livG, argT, artI, frlA

GO term: amino acid transport
The directed movement of amino acids, organic acids containing one or more amino substituents, into, out of or within a cell, or between cells, by means of some agent such as a transporter or pore.
Identifier: GO:0006865
Parent terms: is a transport
Child terms with annotated genes: amino acid transmembrane transport (80); acidic amino acid transport (8); basic amino acid transport (6); neutral amino acid transport (39); L-amino acid transport (60); gamma-aminobutyric acid transport (1); methionine transport (5); ornithine transport (2); tryptophan transport (2); D-amino acid transport (8)
